ZNF16 (zinc finger protein 16)
Homo sapiens, ChEA3 tissue library, retina

Content: genes co-expressed with the factor in samples of this tissue

Co-expressed genes (300):
NIT1 RPS15AP6 IGSF5 ZNF517 AC121251.1 MINDY4 AC009967.3 RP11-792A8.1 RP11-648O15.1 ZNF684 NSMCE2 RP5-1115A15.2 MTHFR ZNF2 AL353662.1 TIGD6 CH17-264B6.4 NUTM2G STKLD1 MED18 THADA ZNF277 TIRAP ABRAXAS1 SUOX
DIABLO NFYC RP11-91P24.1 LYRM4 HNRNPCP7 KNOP1P2 NUTM2B MUTYH RAD51B MTCO1P55 GSTZ1 AP004289.1 DIS3L2 HTR2B ZSCAN25 GTF2IP11 RP11-43P8.2 PRKAB1 TSNARE1 BEST4 MRPS33 CYP51A1P3 GPN2 AK3P3 AC004813.1
COMMD9 ANAPC10 SLC71A3P AC008810.1 AL135745.1 ARMH1 SDHAF4 NMNAT1 AGBL2 CIDECP1 ZBTB48 MORF4L1P1 GJB7 HACL1 C2orf15 CELP AC004893.10 DPH5 C5orf22 RP3-399J4.4 RP11-55K22.2 GPATCH3 CCDC163 TRUB2 ZSCAN21
CTD-2179L22.1 ZNF619 INTS9 GVQW1 WDR91 PECR LIPT1 PRH2 ANKRD16 SIGLEC16 KLC3 PDCL3P6 C14orf93 MTND2P5 AMBRA1 MKNK1 ASCC1 ENO4 MTMR14 TRNAU1AP AC012066.1 EHMT1 FBXO6 TMEM209 GPR63
RNF32 SPDYE8 AP000662.9 ZNF595 ABCC6 MAGEA4 AC007790.4 HMGCL SPDYE3 PCCB KY PMS2 POLR1B RP11-767L7.1 SARDH RP11-173G21.1 DLEC1 TRIM17 RPL23AP32 AC129778.2 MISO1 NARS2 CLN3 TSLIG1 ERVFRD-1
EEF1B2P7 NICN1 GGNBP1 CATIP HSD17B7 ERMARD FAM151A RP11-572P18.1 RP11-483G21.3 RP11-820K3.3 IQCC AKR1A1 SETMAR DUSP28 SMPD2 ESR2 NUTM2A POU5F1B TATDN1P1 ACP7 CMB9-22P13.1 DTWD2 UBE3D HDAC1P2 BTF3L4P2
NUTF2P6 OFD1P17 NDUFA5P2 FAM86C2P PPP1R8P1 AC097721.1 CTC-455F18.3 CPT2 FARS2 RMND5B RPL23AP35 QRSL1 FBXO44 ZP3 TTC16 PHB1P12 FAM186B ZNF658 RP11-815J4.6 RP11-2H8.4 OR2AK2 PGF GJD4 POM121L7P LAX1
RP11-381O7.3 HMOX1 NANOGP5 TBC1D27P RPS11P6 RP11-757G14.3 PSD4 ZNF496 RP1-145M24.1 ANKRD20A17P RP11-201O14.1 RP11-99A14.1 OAZ3 KLF17P1 RP11-767L7.2 FAHD2B ODAD1 AKR7L ALKBH2 ZPBP2 RP11-407P15.1 GS1-124K5.2 RP11-160A9.3 METTL21A CA1
AK8 RP11-27I1.4 UBXN8 YTHDF1P1 PHB1P19 RHBG TMEM216 PDZK1P1 RP11-211A18.2 GPR21 TMEM17 RP11-2J18.1 KLRG1 CCNB3P1 RP11-288K12.1 EIF3M TMEM52 C1orf50 ALKBH4 RP11-333E13.4 TMPRSS11CP PRSS16 RDH13 FAM27B RP11-444E17.6
BCAS4 ECT2L LETMD1 CEP164P1 HTR1DP1 IQANK1 ANKRD7 PRDM9 ADGB RP11-157K17.5 RFESD AC083822.2 AP000641.1 MRPS6P2 ZRANB3 NUGGC AGBL3 RP11-451F14.1 HSPE1P27 CARINH PTPRVP MORN1 NTAQ1 AC003080.4 SHOC1
FER1L5 HMGB1P35 INIP NUDT6 AC010150.1 UNGP1 RBM22P2 RP11-374M1.9 GHR MMP17 FUOM ZNF425 NUTM2D APOM ZNF652P1 RP11-384B12.3 QPRT AC007679.4 GUSBP1 RAB42 NSRP1P1 WDSUB1 ADAM1B TTC12 AC114812.9
GUSBP2 RP11-355O1.7 TSSC2 RP11-797J4.1 ZNF165 HENMT1 AL365202.1 ENDOU ZSCAN31 TAS2R7 RPL31P47 HNRNPA1P68 RP11-175B9.2 KCNMB3 KRTAP9-6 AP004289.2 PRICKLE3 IMMP2L ARL9 TMEM116 RP11-617J18.1 PMS2P1 CTB-50L17.14 RHD RP11-24B13.2
